Organism: Homo sapiens
Source: KEA3, GTEx.coexp library
Content: genes co-expressed with the kinase across GTEx samples

Co-expressed genes (300):
ABCA2, ABCG2, ABHD12, ABHD17B, ACBD5, ACSBG1, ADARB2, ADARB2-AS1, ADORA1, AGPAT4, ALDH7A1, AMER2, ANKIB1, ANKRD40, ANKS1B, ANLN, APLP1, AQP4, ARAP2, ARL8A, ARPP19, ASB3, ASPA, ASPHD1, ATG4C,
B3GAT1, BACE1, BCAN, BCAS1, BDNF-AS, C10orf90, C12orf76, C18orf32, C21orf91, C22orf46P, CACNG4, CARNS1, CCDC13-AS1, CCP110, CDH20, CDK18, CDK19, CERCAM, CHADL, CLCN3, CLDND1, CLIP2, CLN8, CMTM5, CNDP1,
CNMD, CNP, CNTN2, CNTNAP4, COL9A2, CPB2-AS1, CTTNBP2, DBNDD2, DENND5A, DIPK1C, DOCK1, DPYSL5, DSCAML1, DTNB, DYNC1LI2, EDIL3, EFHD1, ELOVL2, ELOVL7, ENO4, ENOPH1, ENPP2, ERBIN, ERMN, ETNPPL,
EVI2A, FA2H, FAHD2CP, FAM120C, FAM171A1, FAM181B, FAM221A, FBXO2, FEZ1, FGF1, FGFR2, FMNL2, GAB2, GAL3ST1, GALC, GDF1, GFAP, GJC2, GLUD1, GMFB, GNG7, GOLGA7, GPM6B, GPR143, GPR27,
GPR37, GPR62, GPRC5B, GRID1, GRM3, HAPLN2, HCN2, HDAC11, HDAC2-AS2, HEPACAM, HIPK2, HOXD1, HS3ST5, KCNH8, KCNJ10, KIAA0930, KIF6, KLHL2, KLHL32, KLK6, LACC1, LAMP2, LANCL1, LDLRAD4, LGI3,
LHFPL3, LHPP, LINC00320, LINC00609, LINC00639, LINC01102, LINC01103, LINC01299, LINC01445, LINC01549, LINC01608, LINC01630, LINC01792, LINC01877, LINC01978, LINC02226, LINC03122, LIX1, LLGL1, LMBRD1, LMCD1-AS1, LMF1, LPAR1, LRRC63, LRRC8D,
MAG, MAP4K4, MAP7, MARCKSL1, MBP, MED29, MEGF10, METRN, MFAP3L, MMD2, MOB3B, MOBP, MOG, MOSPD2, MTMR10, MTURN, MVB12B, MYO10, MYO6, MYRF, NIFK-AS1, NIPA1, NKAIN2, NKX2-2, NKX6-2,
NORAD, NPAS3, NTM-AS1, NTSR2, OBI1-AS1, OLIG1, OLIG2, OMG, OPALIN, OR9A2, P2RX7, PAAF1, PACC1, PACS2, PAIP2B, PAPSS1, PAQR4, PAQR6, PAQR8, PCDH9, PCYT1B, PDE6B, PEA15, PEX5L, PHACTR3,
PHLPP1, PIP4K2A, PKP4, PLEKHB1, PLLP, PLP1, PLPPR1, PMP2, POGK, PON2, POU3F2, POU3F3, PPP2R2B, PPP2R2C, PRR18, PRRG1, PRTFDC1, PSEN1, PSG8-AS1, PSRC1, PTPRZ1, PXK, QDPR, QKI, RAB11FIP4,
RAB40B, RAB5A, RAB6C, RAB6C-AS1, RABEP1, RAP1GDS1, RAPGEF5, RASSF2, RFTN2, RNF13, RNF141, RNF220, ROM1, RTKN, S100B, SAP18, SCD5, SCRG1, SEC14L5, SEC62, SEMA4D, SEPTIN4, SEPTIN7, SEPTIN8, SERINC1,
SHTN1, SIRT2, SLAIN1, SLC24A2, SLC35A5, SLC44A1, SLC48A1, SLC5A11, SLCO1A2, SLITRK2, SNORC, SOX8, SPAG16, SPOCK3, SRARP, ST18, STMN4, STXBP3, SVIP, SYNJ2, TBC1D12, TF, TMEFF1, TMEM144, TMEM151A,
TMEM229A, TMEM235, TMEM278, TMTC4, TP53INP2, TRAK2, TRAM1L1, TRIM2, TRIM41, TSC22D4, TSR2, TTYH1, TTYH2, TUBB2B, TULP4, UBL3, UGT8, VXN, WDFY3, WDFY3-AS2, WNK1, ZEB2, ZFYVE16, ZNF326, ZNF664

Kinase: SGK3 (serum/glucocorticoid regulated kinase family member 3)
